Neurobehavioral Manifestations (part 1 of 2)
Homo sapiens, Harmonizome dataset CTD Gene-Disease Associations

Signs and symptoms of higher cortical dysfunction caused by organic conditions. These include certain behavioral alterations and impairments of skills involved in the acquisition, processing, and utilization of knowledge or information. (Experimental Factor Ontology, EFO_0004364)

Link: http://ctdbase.org/detail.go?type=disease&acc=MESH:D019954
Set type: disease
Association: gene-disease associations by manual literature curation
Measurement: association by literature curation

Genes (6119):
CHRNA7, RAI1, NGF, NOS1, MIR9-1, FKBP5, SELP, CASP3, FOS, CAT, BCL2, TNF, BAX, JUN, MAPK1, BDNF, IL6, MAPK3, TP53, CASP9, RELA, SOD2, FAS, GSR, SOD1,
MAPK8, GSTP1, HMOX1, TH, IL1B, CYP3A4, EGR1, IFNG, DDIT3, HSPA5, DRD2, PTGS2, CREB1, NR3C1, NFE2L2, FN1, CCL2, NOS2, VEGFA, CXCL8, GFAP, NFKB1, CDKN1A, IGF1, GSTM1,
CASP7, ABCB1, CCND1, AKT1, GAD1, CYP1A1, SNCA, CTNNB1, ATF3, JUNB, ACHE, MMP9, SLC22A2, ICAM1, APP, CYP1A2, IL1A, BCL2L1, NPY, CALR, CEBPB, CYP2D6, CYCS, DUSP1, GCLC,
ABCG2, EGFR, CD44, TAC1, SLC2A1, CTSD, IL2, IL10, CASP8, PPARG, PRL, GSK3B, DRD1, NFKBIA, NR4A1, CYP2E1, SREBF1, NUPR1, SLC1A2, HIF1A, PRKCA, ATF4, CD14, ALB, EZR,
GPX1, TIMP2, VCAM1, BAD, MAPK9, ABCC3, PRKCD, CYP1B1, GJA1, PARP1, SPP1, TFRC, MAOA, CEBPD, SLC1A3, MMP2, SLC6A4, BNIP3, GABRA1, PRKCE, ARC, ID2, CDH1, APAF1, INS,
RELN, JAK2, HSPA8, TGFB1, MBP, GAPDH, SLC6A3, FOSB, GSTA2, TIMP1, STAT3, SGK1, PCK1, NTRK2, FASN, RGS2, GRIN1, OGG1, LDHA, SRC, BTG2, HMGCS1, GLUL, PENK, ACTB,
HTR1A, EPO, ABCC2, GRIN2A, AGT, MAP2K2, G6PD, LEP, HSP90AA1, CXCL2, SLC2A3, HMGCR, GCLM, AHR, XDH, NOS3, IL4, CYP3A5, CAMK2A, CDC42, MAPK14, SLC2A2, KCNH2, GAP43, MT1A,
PPARGC1A, TJP1, NQO1, CDKN1B, HSPD1, CNR1, TPI1, MTOR, CRYAB, MMP13, PPP3CA, ENO1, XBP1, LPL, ABCC1, TNFSF10, HSPB1, TGFBR2, CCNB1, CTSB, POMC, COL1A1, MAPT, CHAT, ACP5,
IDH3A, CKB, MAP2K1, ESR1, GPT, ADORA2A, ITGB1, UBC, TF, CCN2, ALDOA, GRIA2, CD36, NOX4, CITED2, CCNA2, GRIK5, CAMK2B, MYC, EIF2AK3, GSS, TXN, ASNS, CRH, BIRC5,
SLC18A2, ATF6, GRIN2B, HRAS, TAGLN, GSTA4, CASP12, NR4A2, CEBPA, OPRM1, ALDH1A1, EDN1, HTR2C, EIF4EBP1, MT2A, SOCS3, UCHL1, SLC22A3, LOX, NR0B2, G6PC1, LDLR, HSPA1A, TNFRSF1A, SLC22A5,
ANXA3, SP1, KLF9, MAOB, PKM, SCARB1, CYP11A1, FABP4, ANXA2, PTK2, LARGE1, TANK, CYBA, ADM, SERPINE1, IFIT1, CYBB, RAC1, TLR4, STAT1, EPHX1, SCD, COL1A2, NRP1, CLU,
SNAI2, KYNU, FASLG, SLC1A1, NDUFS2, ARHGEF7, RXRG, FYN, GNAI2, CCNB2, LRRFIP1, GCH1, TK1, FOSL2, PPP1R15A, MPO, BHMT, PPP1R1B, SOD3, GRIA3, SERPINE2, NDRG1, AVP, CCL5, EGR2,
ERN1, ACACB, GPD2, GRIK2, PDK1, MT3, JAK1, DPP4, CDK5, PIK3R1, TRIB3, CCNE1, ACO2, FSHB, VCAN, SLC11A2, GPAT3, ATP2A2, TNFSF11, ATP1A1, CASP6, OPRK1, RAD51, PRKCB, RND3,
NR1I3, PLAT, TOP2A, IGF1R, S100A4, NR1I2, PVALB, LBP, THBS1, KLF4, CCR2, SQSTM1, FOSL1, CDK2, CFD, NPPA, VIM, FGF2, RGS4, ACACA, TUBA4A, CP, CFL1, CST3, ITPR1,
MCL1, SLC7A11, UBE2C, NAMPT, EIF2A, IER3, STIP1, ANXA4, CAMK2D, XIAP, RRM2, SLC40A1, ACADM, EIF2S1, ABCC4, TFAM, GRIA1, TXNIP, GOT1, SERPINA3, GUCY1B1, DEPP1, SLC16A3, ADIPOQ, CCND3,
ODC1, MAP3K1, INSR, CYP2C9, STAR, ACTG2, NTF3, AKT2, DFFA, GRM5, GPX3, CDK1, DNMT3B, ALDOC, CDK4, PGD, PPARGC1B, ABCA1, BIRC3, GPNMB, EFNB1, CTH, CYP2B6, HSP90B1, BACE1,
GDNF, PTK2B, TOMM70, ACO1, MVP, LDHB, DHFR, CALM1, TGFBR1, INHBE, ADORA1, PRDX2, GSTT1, EEF1A1, PER2, CXCR4, CXCL1, SLC38A3, MXD1, S100A9, MARCKS, GUSB, CRP, MKI67, IGFBP1,
ST3GAL1, SREBF2, ARHGDIA, GSTM3, AR, ATP5F1B, RET, IFI27, CPT1A, ATM, GABPA, CAV1, GDF15, TXNRD1, CD40, CYP2C19, EIF2B4, CHRNA4, APOE, CSAD, HIGD1A, CCNL1, CIRBP, UCP2, S100A8,
GADD45A, SLC1A5, ADCY9, SLC6A2, S100A6, KCNN2, APEX1, ADRB1, PDE4B, HMGB2, BHLHE40, ALDH2, TP53INP1, ANXA5, PER1, FOXO1, IL2RA, APOA4, KPNA2, NPC2, FABP1, GOT2, BCL2L11, PRDX1, ZFTRAF1,
CTSK, IVNS1ABP, DNAJB9, F2, NCALD, PPARA, MSMO1, CDH11, HSD17B10, TKT, MDM2, LITAF, GABRG2, ITGAM, ANXA1, GPAM, TUBB3, EFNA1, SLC22A1, GAD2, TNFAIP2, RAF1, GAL, PDIA4, IGFBP3,
CAPG, P4HA1, KDR, MAP2, CALCOCO2, INHBA, SYT4, ACSL5, COMT, PRLR, FGFR1, COX6C, ATP6V1B2, POR, ALAS1, FLT1, CASP4, HK2, UCP1, LHB, PDIA3, PCNA, PDIA6, GSTM2, ITGB5,
HADHB, POLA1, WIPI1, ACAA2, ALAD, BMP4, NEUROG1, CYP17A1, ABCG1, SLC20A1, GNA12, BID, RNF213, CIDEA, F3, SLC3A2, CKS2, CCL3, KLF6, TUBB2A, SPARC, EEA1, EFNA5, STAT6, HOXB4,
SLC6A6, P2RX4, PRKD3, PKLR, SERPINH1, ECH1, VDAC1, ADCY7, PRKAA1, CDKN2C, TNK2, NCAM1, NR2F2, HOMER1, NUCLEOLIN, DCN, SLC7A5, HSPA9, HSPA1L, SMYD3, TK2, CSF2, IFI44, HDAC5, ADRA1B,
MMP3, KLHL24, PHB1, VLDLR, TIMP3, CA2, STMN1, STX1A, ADIPOR2, SLCO2B1, TRIB1, BCHE, CYP26A1, TNC, EFNA2, EIF2AK1, AIFM1, PDHB, GHR, TGFB3, TRH, TNFRSF10B, CXCL12, SLC32A1, KRT18,
ETS2, CHPT1, CYP24A1, CD86, RFC5, REV1, PIK3R3, CAPZB, DLAT, DUSP6, SYP, RORA, CREM, TGM2, KEAP1, ITGA5, ACTA1, ID1, REN, VASN, NREP, SLC29A1, ATP5F1A, SPTBN1, ASPM,
E2F8, GLS, OCLN, SHMT1, RAMP2, EIF4G1, PDLIM1, RETSAT, PLN, DNMT1, CCN1, ARG2, B2M, NR1H3, KRT8, SRXN1, LRPAP1, MEF2D, HAO1, ENTPD5, PRKACB, FGA, PRDX6, ACAT2, MGST1,
RXRA, FCGR2B, MSH6, EPOR, BAMBI, NOCT, SIRT1, ELMOD3, DDX27, KCNK5, ARHGAP5, CXCL10, CHAC1, ZFP36, HSPE1, SLC2A4, ROCK2, SLC4A4, SLC27A1, PGK1, TUBB, TUBA1C, BAK1, PHEX, RACK1,
PSMC2, ZBTB16, ACTA2, WEE1, SRPX2, ALPL, PFKFB3, PRKCZ, DRD4, SLC7A2, SLC16A1, SLC25A33, H2BC5, SLC20A2, HES5, NRN1, RAI14, SELENOM, HMGCS2, EGF, NCF1, ELF3, CTSL, KLF5, MMP7,
STC2, FBXL5, RAD1, NUCKS1, ABCA5, NDUFA5, BMI1, PSMA1, COQ8A, CD9, TTR, CYP2C8, CCND2, ABCC5, CBS, PLP1, INA, PAX8, E2F1, TMEM97, SYT11, LCN2, TFDP1, SHH, AKAP9,
GADD45G, CCL7, CHEK1, VSNL1, FOXP2, MYL1, MIF, H2AX, APOA1, SULT1A1, FABP2, SLC6A9, NR1D1, IRS2, SOS1, PPARD, H1-10, CLDN1, GSTO1, RBP1, HADH, PDGFRB, COL2A1, CASP2, POSTN,
SLC39A8, PSMC5, TALDO1, FUBP1, PLA2G12A, UBE2D2, ACBD3, SLC38A4, TYRP1, NSF, BUB1, MCM4, DDIT4, HPCA, PRPF38B, MTF2, DUSP10, SCNN1A, BAG3, CAVIN2, DHODH, UBE2N, NUDT7, PKP2, PPM1B,
ELOVL3, MAFF, HSD17B4, TRNP1, PAH, NHERF1, KRT17, SLC25A20, ITGB3, CDC25C, IFNGR1, SYN1, TCF3, UGP2, COX7C, CYC1, PURB, FABP5, MYH7, CYP7A1, RB1, GABRB3, HMOX2, PARK7, TNFRSF11B,
BBOX1, FRZB, OLFM1, MEOX2, EIF4B, SMAD3, MET, KIF20A, ATP7A, ECHS1, COL6A3, RBL1, AP2B1, DCAF8, RHOA, EPHX2, CASP1, ILDR2, ENTPD3, TMEM125, TSPO, ARNT, RAPGEF4, HSDL2, ABAT,
CYP27A1, HSF1, GCK, TGFA, MDH1, VASP, CEACAM1, IGFBP2, GBX2, PCF11, AK3, FBLIM1, ST13, MSX1, GDF10, FADS2, REL, IDH2, ECI1, ATP2B1, TYMS, NPPB, CCNG1, NEFH, HSD3B2,
ITGA3, AGRN, HSPB6, ITGAV, EGR3, LAMC2, GSN, FCHSD2, MYL6, FABP6, ACSL1, RAD17, GSTA1, AQP4, SDHA, NDRG2, DUSP4, PRKAR2B, GCNT2, GLIPR1, SYNE1, G0S2, GSK3A, EIF3B, MAP3K7,
CMBL, SCARB2, SOX18, ANGPTL4, IRS1, DRD3, CDCA7, HPN, SNTG2, ARHGDIB, SLC25A1, CCNA1, RACGAP1, NPY2R, USP39, STRN4, IFRD1, ACOX1, LSS, GPC1, HNMT, STAT5B, INHA, FLNB, ETV5,
DNAJA2, BCL10, SUCLG1, NFKBIZ, SLC10A1, ROBO1, KCNAB1, COL3A1, UGT2B17, HPGD, PIR, KLF2, RBP4, DHRS3, SFPQ, EDNRB, LAMB1, GLDC, PCDH7, TAGLN2, RBPMS, PTGS1, THRA, GGT1, BRCA1,
TGFB2, HTR1B, ADA, F5, ME1, CDH2, MAP1LC3B, PHF20, NDUFB11, ZFHX4, TENM3, FLI1, CNN2, CTNNA1, DPYSL2, BSG, ASPA, ATP1B3, VDAC2, STAT2, PBK, CCNF, CDKN1C, TNFRSF12A, TSC22D1,
LCP1, BLM, BGN, ATP5F1C, RASA3, DAB1, F2R, NRG1, AREG, DGAT2, CCR5, PSMD1, RAMP1, CCNE2, ATP6V1A, CRYZ, EIF4A1, COIL, AGPAT1, IKBKB, CTSC, FBXO32, ABCC6, USP18, IHH,
PEX11A, MX2, CAMK4, CFB, TIPARP, JSRP1, TPM1, ERBB2, NGFR, CD83, BNIP3L, YWHAB, CALD1, GRM1, CSRP2, GRK6, CBX7, TUBA8, MATN2, ACAD9, POLR1B, GNAT1, TUBB4B, KCNB1, NDUFS3,
PTEN, KRAS, HGF, ADAMTS1, IL1R1, PTGIS, PDE4DIP, BACH1, THRB, UGDH, TAT, MME, PSMA3, PRDM2, IGFBP5, ITGA4, NFATC1, TRAF2, PLK4, ADRA2A, PTHLH, CD55, IGFBP4, CYP8B1, HAL,
UGT1A6, RARB, UGT1A1, C3, PLPP3, VPS36, ACAD8, ADAT2, QARS, PELI2, PSMC4, AKR1D1, CREBBP, CPN1, CLMN, TCF12, PRPS1, CHD2, KLF13, RAD18, IL33R, JUND, CES2, GABBR1, TRADD,
DCLK1, FBLN1, PAICS, GATA3, CALCRL, CTNND1, HBEGF, PRKCQ, SFRP2, CALB1, TBXA2R, CLK1, COL5A2, PGF, SESN2, CHST6, BCOR, HOXB9, USP25, FRAS1, SEMA3E, MCHR1, SLC30A1, IDH1, NUSAP1,
MCM3, HSD11B1, PEBP1, PSMA2, PSMA4, UBE2I, SLK, SNCG, GABRD, TRAF3, HINT1, ARF6, C6, DECR2, FGF1, ARG1, HSPH1, S100B, PMP22, TNFAIP3, RUNX2, CYP26B1, MALAT1, NDC80, PDCD4,
PSAT1, MAP2K6, PDYN, CX3CL1, PTP4A1, MYOM1, LIN7C, NDUFA9, SUZ12, S1PR5, STK24, HNRNPAB, NECTIN3, RABGGTB, NUDT4, KITLG, ARHGEF3, HTR6, CLTC, PAK2, NUP58, ITPR2, RAB3D, GATAD2B, CKS1B,
ALDH3A1, GEM, GPER1, ACADL, MAP3K5, TNFSF9, CSNK2A1, SFTPB, GNAI1, HSPA4, CYP51A1, PLD1, CXCL9, FABP3, MCM5, FKBP1B, GSTZ1, AADAT, AGPAT3, SLC39A14, GMFB, SLC12A3, HTRA1, NFIA, HSD11B2,
HTR2A, CDC20, GPX2, PIM1, OSR1, NOTCH4, LSM6, SEH1L, ANGPTL6, GNB4, TNFAIP1, OSBPL8, SERTAD4, RAB3C, KLF1, RARA, CHDH, BBC3, ESR2, VIP, CD47, FADD, ID3, UBA52, SLC4A2,
SLC7A8, TIMM10B, TFDP2, GALE, FTCD, NRTN, RPS10, NEDD4L, CHRM3, CXCL5, UGT2B7, PDCD2L, JPT1, NFYB, UBE2D3, LIMA1, TRIM16, PTPRG, PPM1A, ETFDH, CRTAP, ABI2, TXN2, GRM8, SH3GL3,
PRPF40A, RPL36, OSGIN1, CRAT, SH3BP2, THRSP, PSMB5, LRP1, RPL6, CENPE, RTN4, NEFL, PDCD5, PLCE1, DPYSL3, HEPH, TJP2, LMO7, PTPRO, RSRP1, PPP1CB, PELI1, ADRB2, HPRT1, EPAS1,
MCM10, NFIB, SLC17A8, GRM3, STRIP2, PLEK, PTPRU, RANBP2, CFLAR, HNF4A, PPAT, CREG1, ADAM9, ATP5PD, RORC, SCPEP1, NABP1, STX3, SPARCL1, ALDH9A1, YWHAE, DAB2, MAT2A, DGAT1, GPD1,
FABP7, SPC25, ELOVL6, CHST1, TTLL1, ANPEP, UPP1, IFIT3, DECR1, CAMKK2, HNRNPA1, ATAD2, HDAC3, RHEB, DDR1, CCPG1, IMPA2, ARF1, PCBP4, TTLL12, HNRNPH3, SFXN3, UNC13B, ADAMTS2, SOX5,
PSME2, KIFAP3, GPCPD1, EFNB3, SND1, ATF2, CDC6, SDC2, ACAT1, ALCAM, LPIN1, AFP, CALCA, PDGFRA, CHRM2, PSMB6, GSDME, SDS, MAP2K5, CRK, ETFA, DDX17, GSTA3, CHEK2, MAP1A,
ARPC4, FKBP14, FBXL20, MRPL18, CELSR1, ARPP21, TMTC4, HSPA1B, POU5F1, OPRD1, SLC2A5, LRAT, DSP, DSC2, SLC7A7, GPRC5A, LGALS1, MCM2, ARPC1B, ST3GAL5, CADM1, EN1, VTI1A, GIMAP5, LMNA,
FDPS, MTHFD2, SLC27A2, BRAF, RPSA, VDR, MKNK2, POLG, UQCRC1, NDUFS1, CDK7, POU2F1, KIFC3, BCO1, AGPAT4, EZH1, GRIN2D, PJA2, ERMP1, SBNO1, QPRT, CREB3L3, NRF1, LCAT, GATA6,
CALM2, NPY1R, HSD17B6, ETFB, PSMC3, LAPTM5, NEDD4, APLP2, GM2A, ITGA6, ATRX, PHLDA1, ISG15, IL12B, IDI1, CYB5A, FMO1, CFTR, VPS13A, MEIS1, ADSS1, SGPL1, REEP3, RNF145, BMP7,
EIF5, HEXB, TMF1, PON2, DNAJC5, KAT6B, MICAL3, SLC4A8, ATG2B, PDHA1, NID1, ANKRD37, ENPEP, PPP2R1A, OXT, CES1, CD74, ERRFI1, AKR1B1, PON1, IL12A, PLAUR, MRAS, GRB14, IL1RAP,
ARL6IP5, MAP3K6, LSP1, CS, BMPR2, SRGN, CTSS, VWF, NFKB2, AQP3, CBR3, NEFM, RPL12, ABI1, RHBDF1, NPDC1, GALR2, PATJ, EFNA3, HSD3B7, KCNJ4, AGTPBP1, OAT, EPCAM, PTGDS,
PSEN1, KYAT1, COL12A1, BICRAL, SPON1, MSN, KPNB1, PPM1D, LEPR, DIAPH2, MGA, POU1F1, AOPEP, ADCK5, KIF2C, GABRB2, SLC17A7, RGS8, FDFT1, MR1, TLCD1, FOXO3, GPRC5C, EEF1B2, BORA,
CYB5R1, COX5A, TES, PTPRD, PAK1, SORL1, ASS1, NME1, NTS, SQLE, PDK4, PDK2, EMP1, VHL, LOXL2, TPO, CENPF, IVL, HERPUD1, PECAM1, PDLIM7, GFRA1, ENPP1, IRF9, DNPH1,
IFI35, TMTC2, AQP11, ITGB7, PMAIP1, ATP5PF, PDGFRL, CLN8, WNT5B, ALDH8A1, PBX2, DNAJC9, SSBP1, PDE1A, SPRY1, XRCC1, NFKBIB, SELENBP1, SPHK1, SOX9, BDKRB2, PGR, RNF170, DCAF6, PDGFA,
NDFIP1, FANCF, PSMB2, AS3MT, MYLIP, SLC25A25, MAFK, ATP8B1, PNRC1, TPD52, FOXA1, CSRP3, TUBA1A, C1S, CCK, ADRB3, CAPN2, ACE, MAPK4, MRAP, ZMIZ1, ST8SIA4, GMPPB, KCNE2, CELF1,
SLC26A1, SCG2, MT-CYB, AIF1, FUS, SLC37A4, RPS6KA1, ANGPT2, IFIT2, FMO2, CD68, TPM3, GJB2, CDK6, RPS6, SKP2, NR4A3, GAS6, RGS5, CTSH, KIFC1, OGT, ANKRD1, HOXD12, POLD1,
MEIS2, RGS9, GTF2H1, PLD3, PPID, ABCB6, UBE3A, ARHGAP26, KCNK2, JAM2, IRX3, NPTX2, ELK3, EPS8L2, CLDN11, HAT1, ELAC2, SLC19A3, SLC35E3, CNOT6L, SLC39A9, AQR, IFI27L1, RAB34, HAVCR1,
AKR1A1, TGFBI, LGALS3BP, USP2, SOCS2, OPA1, ABTB2, AQP8, ME3, PELO, COL5A3, JMJD1C, AIFM2, ENAH, E2F5, SH3BP5, LY6D, SFRP1, PRSS8, FOXP1, SIGMAR1, TOB1, DLD, EEF2K, SAT1,
DAPK1, DNMT3A, HAND2, INF2, PROM2, AFMID, NPRL3, SS18, PKNOX2, WBP1L, TUBGCP3, USP4, FKBP1A, GNB1, LMCD1, IER2, ISG20, SRM, CPS1, PLAU, NFATC4, ARPP19, BAIAP2L1, CAMK2G, BAG2,
COMTD1, KDM5B, MPZ, MSI2, SFXN2, ELF1, LRBA, DPP3, MYO5B, GNRH1, NCF2, CSF1, IGF2R, PSMB8, ROCK1, EPHA2, PRIM1, SMAD1, CLIC4, TNFRSF19, LTF, MED31, GDPD3, MAPKAPK3, CTBP2,
PSMD8, MAP3K12, STBD1, CDC14B, SPAG9, TPPP, MYO1E, PPP1R2, HEXA, PPP1R1A, HGD, CXXC5, TENT5A, BRCA2, PSMB1, PC, GABRB1, KRT5, FOXA2, MTR, CCNT1, PHAX, ERCC8, HOOK1, CA14,
MRPL50, RBM19, EPM2AIP1, SART3, OBP2A, ENO2, PTGES, PSMB4, PLTP, PVR, RSAD2, ADH4, ADCY6, SERPINB1, SLC25A30, LYZ, RGS10, BTF3, NEUROD1, CD34, TSHZ1, PMVK, RPL32, PSD3, MCF2L,
PIK3CA, STXBP1, FAM107A, CHUK, OGDH, ASAH1, GRIN2C, TNFAIP6, CDKN2B, MGLL, APOB, TRPV1, FTH1, SERPINB2, FGG, DHCR24, CPD, SIRT2, GNL3, SERP1, GOLGA4, CRYM, CLTB, RAB4A, COX7B,
TNIK, BZW1, KIFC2, NSUN2, COL22A1, LCP2, CIB1, MAP4K5, SIRT5, SCAPER, ELF2, CAPN10, KCNT1, PCMTD2, CCL4, GAMT, HSD17B7, MAP2K4, INHBB, ZMAT3, SLC25A4, NFIX, BIRC2, CDKN3, UNG,
CCNG2, ITGA2, HIPK2, MFGE8, NAP1L1, SLC22A4, FMO3, KNTC1, COX6A1, SLC6A12, PSMA7, SDHB, DBT, TPR, CENPU, NCEH1, TAF1D, PIGR, MAG, ACP3, MEX3B, NDUFAB1, GABARAPL1, C2, TDH,
SDF2, AMBRA1, ENC1, PLK2, ACTC1, BMP6, TNNI3, TFPI, CXCL14, SYT7, WDR19, MARS2, NOP53, TMCC3, FZD3, LPAR6, CEP70, SLC49A4, MYO9B, NIBAN2, HOMER3, NXPH3, PKDCC, STK40, ING2,
DMXL2, METTL3, TEX261, RAB38, CYP4F3, TMEM106C, EHHADH, SYN2, CHGA, ATXN3, HMGCL, OAS1, N4BP2L1, PTPN3, PLXNA2, RRBP1, PHIP, ALDH3A2, NR5A2, COL6A1, AK4, THY1, AMPD3, SMAD4, ARRDC3,
TPM4, PAX6, GLUD1, MUC1, HNRNPA2B1, LTB, HDAC1, SMAD2, ENPP2, XRCC5, LYN, CDCA8, S100A11, CEBPG, DDAH1, RASD1, LIFR, BTG1, STS, LIF, AKR7A3, RASL11B, ACADSB, SSR3, NAV2,
SGK2, ACTR3, WWTR1, ARRDC2, CD151, MARCKSL1, DUSP14, SPC24, SYT5, CDH16, TSHZ2, LILRB3, PCSK1N, KAZALD1, LONP2, TTPAL, GOLIM4, TBC1D8B, VRK2, NRAP, LRP11, SELENOP, ENO3, PFKP, PF4,
KCNMA1, IKBKG, PHLDA2, RRAD, COX4I1, INSIG1, PSMB7, SERPINI1, RPL5, KRT15, ECM1, NOP56, LTBR, GNG11, KDM3A, SMARCA2, ADAM1A, HNRNPA0, TTLL10, TLCD2, RNF135, DRP2, HAUS6, GRAMD1A, NR1D2,
DBP, SHC1, BIK, MGP, ABCB11, MMP1, CDCA3, FHL2, PPP1R3C, RBP2, FGF21, LEF1, VPS13D, FAM149A, CTSA, RICTOR, SLC22A23, REC8, PITPNB, GREM2, EYA2, SDAD1, SENP6, NT5C2, MED14,
MARCHF7, EIF2B3, TLE2, PIK3AP1, MIP, CELA2A, NLN, CDC50A, HIVEP3, GPR88, PRRC2A, ADCY5, CYFIP2, TMEM37, EFHD1, CNTF, ATP5F1D, LAMP1, ARRB1, SNX10, HACL1, TRIB2, SLC22A9, UBE2B, SDCBP,
GLS2, CD48, SELE, CISH, MCM6, HNRNPA3, HCK, SLC6A13, DFFB, MMD, MMUT, RBM39, HPCAL1, SERTAD1, NCAPD2, IQGAP2, VCL, RASSF1, IL18, AURKA, IL5, TMEFF2, RAB8A, EMCN, NDUFB4,
MAS1, RPL30, NDUFA6, CUL4B, ARID4A, RNMT, PHTF1, RPL26, MYH3, NIN, SERINC5, PBX3, RAB24, SART1, AKAP8, EEF2, HSP90AB1, GPX4, ZEB1, SDC1, PTX3, AKAP12, HELLS, TGIF1, HFE,
LRP8, PRIM2, CBX5, GART, HSD17B11, CLIC1, SKAP2, ATP5PO, RPL31, COTL1, CACYBP, NDUFV2, CDKN2D, PPBP, ABCC9, RBBP8, PRKCH, MYO5A, TRIM9, RBM26, SLC10A4, SPRR2D, PLEKHA8, ATP6V1B1, ASPHD1,
CBR1, SLC31A1, MGST3, NES, MCM7, IRF7, ACSL3, UNC5B, LGMN, SERPINA6, RASGRP1, HNRNPU, TFAP2A, IFIH1, EIF3A, NR2F6, BMP1, OPRL1, PSMC6, DTL, CD4, UQCRC2, RPL10, SYK, RPS3,
DENND2B, SLC6A20, ARL1, MXRA7, TEAD4, TMEM50B, IRAG2, ULK2, RFX5, ASAP1, ARIH2, GDPD1, FUT4, PDE8A, EPHB3, RNF138, RRP1B, VARS1, UBE2V2, CYP2U1, QKI, ELMO1, TRIM13, CCDC88A, ABTB3,
MIB1, HSBP1, TSPAN2, TNNC2, BLCAP, RAD51AP1, CSTB, CYP4A11, RBL2, BGLAP, H6PD, COL6A2, NASP, ZFAND2A, DMD, RPA2, ALDH6A1, PRDX3, TWIST1, CBL, ADH5, MGMT, RPS3A, SOX11, DDIT4L,
PRKCG, PPP2CB, PTH1R, SLC38A2, COL18A1, GATM, FKBP4, GBP2, TSPAN13, MND1, CBLL1, HCLS1, OAZ2, ITM2C, GAB2, SPTBN2, CLK3, SLC25A24, SURF1, GFPT2, SOX13, RAB12, RCL1, PAK6, LYSMD2,
MEOX1, SDCBP2, YWHAH, LY96, AQP7, CACNA2D1, GK, GPT2, CRIP1, CORO1A, NNT, SPSB1, SLCO4A1, ATP2B4, SLC25A5, AAGAB, FAM241A, SLC4A3, RNLS, METTL16, FRRS1, GOLGA1, MARVELD3, MAD2L1BP, SESN1,
FGFR2, CHRNB2, DCT, NFKBIE, SLC5A3, CCNC, LASP1, IFITM3, MBNL2, ACSL6, RRM1, NEDD9, AQP9, ACTG1, HDC, CPLX2, RFFL, GNS, ABCB9, SNCB, NRIP3, STAMBPL1, PEX13, NPHP4, UIMC1,
C1QTNF4, LRR1, EREG, HSPB8, CPT2, SDC4, NRP2, UBB, SLIT2, HRK, TTC3, KIF22, ATF1, LIPG, FBP1, UGCG, LIPC, CYP2A6, CYP19A1, RTN1, PPA2, TLCD5, CTBP1, ULK1, ZNRF2,
ERICH1, ARHGAP25, SCAF11, LETMD1, IMPACT, PRNP, RUFY3, IPO5, INPP5D, APLP1, NSFL1C, RDH10, EN2, ARHGEF25, MPP7, SP4, NRXN3, EIF1AX, ADAT1, TOR1B, MTERF2, WLS, ACIN1, TPST1, PRODH2,
SEPTIN9, PPP1R15B, TLE3, VIT, ISOC1, ARF3, PI4K2B, CARMIL1, GCA, SNU13, YWHAQ, CHI3L1, RRAS2, CLASP1, APLN, NIBAN1, METTL8, RPS27L, BCL6, S100A10, SLC19A1, RPS6KB1, EDNRA, RAN, FADS1,
RAD50, PLCB1, BOK, SLC23A2, WFDC2, HNRNPH1, RAC2, PRODH, CELF2, CHORDC1, GDA, SLC25A10, CCT8, GABRA5, PLA2G2A, ACTN2, ANAPC5, TLE5, SMARCC1, PLLP, SMAD9, ADNP, CMTM6, BMP2K, SCN3B,
MUM1, SGCB, PNKD, TFB1M, TAOK3, SLC15A4, GFOD1, EHD2, HPCAL4, RRAGC, PTPRA, DEPTOR, RERG, MYH14, HEBP1, DVL1, PPM1G, SIVA1, SLC48A1, CCL20, CEP55, FANCD2, CNN3, FAH, PTN,
DCXR, SLCO2A1, WSB1, FOXQ1, ZBTB20, HSD17B2, HDDC2, TRAPPC9, DPM1, DRC8, ACSF3, ATL3, REEP2, NUP62CL, UROS, IMP4, DENND5B, ZNF503, SETDB2, WIPF3, HAMP, TMPO, SLC22A7, PLCG1, PHYH,
FLNA, PRKACA, PLS3, AXIN2, CCT2, GAS1, LY6E, PPP5C, GABRA6, AGPS, CHCHD6, FJX1, KRT16, HDLBP, UQCR11, SLC39A7, SGPP1, COBL, AGTRAP, PCOLCE2, MLPH, TBL1X, CUL1, PLEKHA5, SOCS5,
SYT12, TSPAN5, UGT1A7, ATP7B, CDC25A, EP300, HSPA2, DUSP5, MB, BCL2L2, PLA2G4A, RRM2B, CROT, SELENOW, UMPS, EIF2AK2, TUBB2B, SPRY2, DKK1, TNNT1, PBLD, CTRB1, DOCK9, GRIA4, ERCC3,
RNF19B, CLK4, PDCD2, KMO, PIK3R2, GPRC5B, CNDP2, RASSF2, PLEKHB1, PNISR, SLC16A2, LMO4, IFNAR2, PDLIM4, CUL4A, MARS1, PHLDB1, NDUFV1, TSPAN4, DLST, AHCYL1, DYNLL1, OLFML3, H3-3B, AK1,
KIF15, ADCYAP1, TNFAIP8, ASPH, IFITM1, COL4A1, SRSF2, GINS2, IL1R2, SMC2, TIA1, LZTS2, ELP4, RAPGEF1, LSAMP, SCRIB, USP12, SLC45A4, FCHO2, TMEM51, ARL15, ACAD10, DLG3, RPE, MSL1,
MED6, TXNDC11, DDX54, LGALSL, FBXW2, TMEM70, MRPL53, LSM2, LMAN2, PLEKHG1, PDE12, CCDC127, SH3D19, LAMTOR3, ANAPC10, TRIM39, NFIL3, IGFBP7, PLSCR1, KRT1, PPL, EFEMP1, SOX17, PA2G4, FOXN3,
N4BP2L2, PLCG2, RGS17, HLTF, CSF3R, PDE10A, MYO1D, RBM5, EML4, PKP4, CD200, COX7A2, MLLT3, RPS14, FAIM, PHF20L1, KLF10, BCLAF1, MAP1B, LAMB3, YWHAG, TNFRSF21, NQO2, ADK, NTRK1,
PODXL, KNG1, SLC17A6, ZFHX3, SPRED1, CCAR1, ZFPM1, BCL6B, UQCRB, DLG4, INPP5A, PIPOX, TRA2B, CRIM1, MYD88, EHD4, SUCLA2, TIMM23, PALM2AKAP2, MBD2, SEMA3B, MSH2, MT-CO1, SCAMP1, SEC63,
LAMP2, NPR3, NR2F1, SNAP25, RBBP4, GRB2, ALG3, CEP128, STIM2, IL20RA, MPV17L, AAMDC, TFAP2B, CCDC28A, POFUT2, UGGT1, U2SURP, TRIM47, EHBP1L1, CTTNBP2, NDUFA8, HBS1L, SFXN5, RNF44, HPDL,
ARF4, PRRT1, TSN, DNAJB4, LY6H, GAL3ST4, GALNT14, CEP44, CDNF, SOHLH1, FAT1, PRKAA2, PDZK1, NINJ1, IRAK1, PIK3CD, PNPLA6, GADD45B, TLR2, QPCT, USP9X, DOCK8, SPRED2, CHCHD10, PKIA,
POLR3K, AQP2, CALML4, ABHD3, FGF12, GALNT10, TLN2, BMP5, COL15A1, SLC3A1, VAMP1, WFS1, TENT5C, RBM12, GCAT, ZMYND8, CLOCK, KRT19, BUB1B, WARS1, POLB, CD63, FBXO5, PRKN, ELOVL5,
GH1, P2RX2, MRPS18B, COX8BP, NDUFS8, PSMD11, INPP1, TOMM40, RAP1GAP, CSF2RA, NHERF2, CPM, NPAS2, PIK3R5, KLHL21, EPHB2, CHRNB1, HMGN1, EHD1, NFE2L3, PTER, FNTB, WNT11, AGL, CNTN1,
FRMD4B, MAGI1, HEY2, SEC62, NCOA3, CRABP2, MX1, HHEX, MAL, NUCB2, SERPING1, ART5, PHACTR1, ERGIC3, CRCP, POGK, CCDC25, FCF1, FAM120B, EPN3, NUDT21, PITX3, FXYD7, TMC7, GLRA3,
PCDH8, FMN1, HAUS8, UBAP2, CBLN1, NARS2, LSM10, DYNLRB1, LMTK1, TBC1D2B, PSMB9, SMOX, HMGA2, OSMR, EFNB2, UBE2T, SAA1, FMO5, XRCC4, PKIB, SULT2B1, AKT3, SLC9A3, GPM6A, LNPEP,
SYT1, CDC42EP3, RBM25, EFHD2, DDX6, CD81, LPP, ANK1, MLEC, CARD10, TIMM17A, DEFB1, RHOBTB3, RTKN, GPX7, FAM13A, ATR, C1QA, DIABLO, EPB41L1, DENND2C, LYL1, PGS1, ACD, GTF3A,
PEX11B, NRG2, SURF6, NUDT16L1, SH3RF3, B3GALNT2, LYVE1, OSBPL5, ACVR1B, CYB5R2, UCK1, RBM4B, ABHD15, PIM2, DLK2, CCHCR1, PIF1, PARP16, LARS1, PIGM, LRRCC1, ZIC2, PTPN11, PITPNC1, ENTPD1,
BMAL1, GALK1, PRRX1, COL5A1, IL33, NRGN, IL23A, NPL, MAP2K7, TRA2A, AMD1, FBXO9, KCNJ3, CCN4, COLEC12, SLC6A8, TUFM, ACOT4, GNAI3, GAS2, IL3, COX8A, LAMA4, CDKN2A, ZNF609,
FBXO45, RIC8A, EME2, CMTM5, EXOC3L2, FGB, CD80, TSHB, SYNCRIP, PNP, RND1, AXL, DBH, TPX2, PPP2CA, TRIP13, KCNJ6, PRKAR2A, NCOA7, PPP1R14A, PARD3, NMT2, DNAJC12, FXYD2, IFI6,
RAB20, VAMP2, CD93, KLF12, SRPK2, HBP1, COL11A1, MAP2K3, TSC22D3, PLIN2, CHST8, CHCHD2, NSD3, SHOX2, ANKRD13C, IRF2BPL, PRXL2A, DHX36, ATG4B, MYOM2, MYCT1, REPS1, SLC22A15, KCNG1, SUPT3H,
MTMR11, MELTF, MPHOSPH8, GTF2H3, ZNF593, SLC75A1, CMTM8, KANK2, KCNJ10, AMDHD2, HOXD10, OGFOD1, SENP7, SBF2, CDK10, TRIM33, RNF152, ST8SIA3, RAB11FIP3, NHLRC2, TNFRSF1B, CPEB4, SLC4A7, ANTXR1, PNN,
RUNX1T1, APOD, ABHD5, SULT1C2, ACAN, CASK, GALM, TRAF5, DYRK2, ATP5MC3, YY1, GNAO1, OGN, SEMA5A, MACF1, DDR2, EDEM1, ATXN1, KRT23, TM4SF4, MAPRE1, AACS, GJA4, SMOC2, TARS1,
PTPRE, CUL3, SLPI, S1PR3, HEBP2, MYOF, PNPLA2, HK1, EIF5A, ACOT2, RNASE4, GUCY1A1, SCP2, UGT1A8, SORBS2, HNRNPR, SLC47A1, UBQLN1, EDN2, HHIP, PGM3, ANGPTL2, PFN1, ASCL1, KIF1A,
FXYD3, FNDC3B, GCKR, TEF, XAF1, MPEG1, YARS1, SRSF7, RBMS1, ARAF, NGEF, CYP39A1, RAB30, PDE4A, CAMKK1, CSF1R, SC5D, PHLDA3, ABCG8, MMP10, POLE2, MAP3K8, PGAM1, HMGA1, VPS13C,
LRRN1, PPP1R13L, HLA-A, MRPS2, LSM5, FRYL, TSPYL4, TPCN1, MRPL15, ATAD1, CEP350, HDAC10, RREB1, DHPS, CSPG5, MAEA, CBFA2T3, MED30, CNST, NLRP12, SLFN5, RIOK2, RAC3, SLC44A2, DLL4,
DLX4, NCBP1, QTRT1, ARHGEF5, TREM1, IPO11, IGFBPL1, CPPED1, FIG4, EARS2, DHCR7, RASD2, PDS5B, NTM, GPC6, DPYD, RBM12B, PPIA, KRT10, MTX3, SMAP2, LCE1D, AGTR2, HOXC8, CENPA,
ITGA1, STRA6, APOC2, CALB2, UBE2L3, SMAD6, HILPDA, TMEM63B, KLF17, MAP1LC3A, HOPX, CD53, EEF1D, FZD5, PPRC1, ARHGAP18, DLK1, SLC41A2, HJURP, PROX1, DIO2, FHL1, PYGL, EGLN3, ECT2,
TTK, A2M, CD28, ILF3, RPAIN, UBE2R2, CEMIP, SEC14L4, ISLR, WDR47, LAPTM4B, TSLP, SNTA1, MANSC1, EXOSC2, CMPK2, TMEM86A, AGPAT5, CREB3, DHRS7, MRPL24, MID1IP1, EIF1AY, DDX21, BRI3BP,
CUBN, ABHD14A, CRYL1, TUBB1, SLC16A7, FN3K, EPC2, P4HA2, SLC25A3, SPINK1, ALDH4A1, GOLGA3, PLEKHG3, CRY1, HINT3, RAB43, IL15RA, TOPBP1, APOLD1, FAM107B, HSPA12A, USP47, ESCO2, BCCIP, CLDN15,
MPHOSPH9, RASA2, TFAP4, RRP12, SIK2, MYO5C, VNN1, DUT, WNT5A, EXO1, ACSL4, MYH6, AURKB, DNAJB1, RHOB, C1QB, YWHAZ, GSTM4, DNAJC3, EHMT2, PDGFC, COX6A2, RPA1, KCNJ11, CDK5R1,
CX3CR1, PRKAB1, RRAS, SPRY4, CLIP1, RPL17, DTYMK, PPP2R2A, RPS8, ITGB2, HMGB1, MMP14, RGS16, CYP4B1, CKM, TBX3, AQP1, PDCD6, PDE1B, RLF, PCSK4, CDADC1, SLC25A32, MOG, RNF125,
PHF3, PCMT1, POLR3B, TAGLN3, EVA1A, TM9SF2, TSPAN33, LDLRAD4, REEP1, SPTLC3, SLC66A1, HNRNPH2, EYA3, DSPP, ANKRD44, UGGT2, CAB39L, HES2, ABCA6, PRSS35, RAB2A, SLC26A11, TSGA10, TRIM36, FOXL2,
PTOV1, VPS41, ACOT1, RBBP9, AFDN, RBM47, TMEM116, CSGALNACT1, CDH17, CXCR3, ATP5F1E, SCGB1A1, FLNC, PLP2, CACNA1A, SRSF3, RPS15, CGREF1, RIF1, VAV3, DKK3, GRINA, SULF1, FZD4, IL10RB,
RHOQ, SLCO3A1, BLNK, PNPLA3, RCAN2, TAP1, ABCA9, CRTAC1, GXYLT2, SELENOI, HOXC9, CARS2, APOO, CACNG1, RCSD1, CEP85L, MTHFR, NRIP1, FOLR1, VGF, XRCC6, INMT, USP14, RGCC, SLC13A2
